mir161
Homo sapiens, Harmonizome dataset GeneRIF Biological Term Annotations

Set type: biological term
Association: gene-biological term associations from literature-supported statements describing functions of genes
Measurement: association by literature curation

Genes (12):
- BCL2 (BCL2 apoptosis regulator)
- CCND1 (cyclin D1)
- DLEU1 (deleted in lymphocytic leukemia 1)
- DLEU2 (deleted in lymphocytic leukemia 2)
- MIR15A (microRNA 15a)
- MIR16-1 (microRNA 16-1)
- MIR17 (microRNA 17)
- MIR181A2 (microRNA 181a-2)
- MIR181B1 (microRNA 181b-1)
- MIR181B2 (microRNA 181b-2)
- TCL1A (TCL1 family AKT coactivator A)
- TP53 (tumor protein p53)
